Organism: Homo sapiens
Source: Harmonizome dataset Pathway Commons Protein-Protein Interactions
Set type: interacting protein
Association: protein-protein associations from low-throughput or high-throughput protein-protein interaction data
Measurement: association by data aggregation

Genes (1090):
AAK1, AAMP, AARS1, ABAT, ABCE1, ABCF1, ACAA1, ACACA, ACAD9, ACADM, ACADVL, ACAT1, ACBD3, ACLY, ACO2, ACOT7, ACOX1, ACSL4, ACSS2, ACTA2, ACTB, ACTBL2, ACTC1, ACTG1, ACTN1,
ACTN4, ADAM10, ADAM17, ADSS2, AGL, AGO1, AGO2, AGR2, AGRN, AHCY, AHNAK, AHSA1, AHSG, AIFM1, AIMP1, ALB, ALDH2, ALDH3A2, ALDH9A1, ALDOA, ALDOC, ALYREF, AMPD1, ANK2, ANKFY1,
ANP32A, ANP32B, ANPEP, ANXA1, ANXA11, ANXA2, ANXA3, ANXA4, ANXA5, ANXA7, AP1B1, AP1M1, AP3D1, AP3S1, APEX1, APMAP, APOBEC3B, APP, ARCN1, ARF1, ARF3, ARF4, ARFGEF2, ARG1, ARHGAP1,
ARHGDIB, ARPC4, ARRB1, ASAH1, ASNS, ASS1, ATF2, ATG16L1, ATG3, ATG4B, ATG7, ATIC, ATL3, ATP1A1, ATP2A2, ATP2A3, ATP5F1A, ATP5F1B, ATP5F1C, ATP5MG, ATP5PO, ATP6V1A, ATP6V1B2, ATP6V1G2, ATP6V1H,
AZGP1, B2M, BABAM2, BACE1, BAG6, BASP1, BCAP31, BCCIP, BCKDHA, BCL2L2-PABPN1, BPNT1, BRIX1, BSG, BUB3, BZW1, BZW2, C11orf58, C11orf68, C18orf32, C1QBP, CACYBP, CAD, CALM1, CALML5, CALR,
CALU, CAND1, CANX, CAP1, CAPG, CAPN1, CAPRIN1, CAPZA1, CAPZA2, CAPZB, CARM1, CASP3, CAT, CAV1, CBFB, CBR1, CBR3, CBS, CCDC22, CCT2, CCT3, CCT4, CCT5, CCT6A, CCT7,
CCT8, CD1D, CD44, CD9, CDC5L, CDC73, CDK1, CDK2, CDK4, CDK5, CDSN, CES2, CFL1, CHAF1B, CHI3L2, CHTOP, CIRBP, CKAP4, CKB, CLGN, CLIC1, CLN6, CLTA, CLTC, CLTCL1,
CLU, CNDP2, COASY, COG1, COG4, COG6, COL6A1, COL6A3, COLGALT1, COPA, COPB1, COPB2, COPG1, COPG2, COPS2, COPS3, COPS4, COPS5, COPS6, COPS7A, COPS7B, COPS8, COPZ1, COX4I1, COX5A,
COX6B1, COXFA4, CPSF6, CRKL, CS, CSE1L, CSTA, CSTB, CTNNB1, CTNND1, CTPS1, CTSA, CTSD, CTTN, CUL2, CUL3, CUL4A, CYC1, CYCS, CYFIP1, CYP2C8, CYP4Z2P, DAGLB, DAP3, DAZAP1,
DCBLD1, DCD, DCPH1, DCTN2, DDB1, DDOST, DDX1, DDX17, DDX21, DDX24, DDX39A, DDX39B, DDX3X, DDX5, DES, DGAT2L7P, DHCR24, DHX15, DHX29, DHX30, DHX36, DHX9, DLAT, DLD, DLST,
DNAAF5, DNAJA1, DNAJB1, DNAJB11, DNAJC10, DNM1L, DNM2, DOK1, DOK7, DPF2, DRG1, DSC2, DSG1, DSG4, DSP, DSTN, DTD1, DTYMK, DUT, DYNC1H1, DYNC1LI1, EBNA1BP2, ECH1, ECPAS, EEF1A1,
EEF1A2, EEF1B2, EEF1D, EEF1G, EEF2, EFEMP1, EFHD2, EFTUD2, EGFR, EHD1, EIF2AK2, EIF4A1, EIF4A3, EIF4G3, EIF5A, EIF5A2, EIF5B, ELAVL1, ELMO1, ENDOD1, ENO1, ENO2, EPB41L2, EPDR1, EPPK1,
EPRS1, ERGIC2, ERGIC3, ERLEC1, ERO1A, ERO1B, ERP27, ERP29, ESYT1, ETFA, EWSR1, EXOC4, EXOSC3, EXOSC9, EZR, F7, FAM91A1, FANCD2, FANCI, FASN, FAU, FBXO6, FDFT1, FERMT2, FH,
FIG4, FIS1, FKBP1A, FLCN, FLG2, FLNA, FLNB, FLNC, FNIP1, FNTB, FSCN1, FTO, FTSJ3, FUBP1, FUS, G3BP1, G3BP2, G6PD, GABARAP, GABARAPL1, GABARAPL2, GANAB, GAPDH, GARS1, GART,
GDI1, GDI2, GFAP, GFM1, GLMN, GLS, GLUD2, GM2A, GNB2, GNE, GOT1, GOT2, GPA33, GPC6, GPI, GPN1, GRPEL1, GRWD1, GSN, GSTP1, GTF2I, GTF3C3, GTF3C4, GTPBP4, GUCY2F,
GYG1, GYPC, GYS1, H1-10, H1-2, H1-4, H2AC4, H2BC13, H2BC21, H4C6, HACD3, HADHA, HADHB, HBA2, HDAC10, HDHD5, HEBP2, HK1, HLA-A, HLA-E, HLA-F, HLA-G, HM13, HMGB1, HNRNPA0,
HNRNPA1, HNRNPA2B1, HNRNPA3, HNRNPAB, HNRNPC, HNRNPD, HNRNPDL, HNRNPF, HNRNPH1, HNRNPH2, HNRNPH3, HNRNPK, HNRNPL, HNRNPM, HNRNPR, HNRNPU, HNRNPUL1, HPRT1, HSD17B10, HSD17B4, HSP90AA1, HSP90AA2P, HSP90AB1, HSP90B1, HSPA1B,
HSPA1L, HSPA4, HSPA4L, HSPA5, HSPA6, HSPA7, HSPA8, HSPA9, HSPB1, HSPD1, HSPE1, HSPH1, HUWE1, HYOU1, IDH1, IDH2, IFNG, IGF2BP1, IGF2BP2, IGF2BP3, IGHG2, IGHM, IGKV1-5, ILF2, ILF3,
IMMT, IMPDH2, INPP4B, IPO4, IPO5, IPO7, IQGAP1, IQGAP2, IQGAP3, IRGQ, ITGA2, ITGA3, ITGA6, ITGAL, ITGB1, ITGB2, ITGB4, ITGB5, ITM2B, JUP, KARS1, KBTBD6, KEAP1, KHSRP, KIAA2013,
KIF5B, KIR3DL1, KIR3DL2, KLC4, KNTC1, KPNB1, KRT1, KRT10, KRT13, KRT14, KRT16, KRT17, KRT18, KRT19, KRT2, KRT24, KRT3, KRT31, KRT33B, KRT35, KRT4, KRT5, KRT6A, KRT6B, KRT6C,
KRT7, KRT71, KRT75, KRT76, KRT77, KRT78, KRT8, KRT80, KRT82, KRT85, KRT9, KYAT3, KYNU, LAMB1, LAMB3, LAMC1, LAMC2, LANCL1, LAP3, LARP1, LASP1, LDHA, LDHB, LDLR, LETM2,
LGALS3BP, LGALS4, LGALS7B, LGMN, LIN7A, LMAN1, LMAN2, LMNA, LOXL2, LRRC15, LSM2, LTN1, LUC7L2, LYAR, MAP1B, MAP7, MAPK13, MAPK3, MAPK8, MARCKS, MARK2, MARS1, MATR3, MCCC2, MCM3,
MCM5, MDH2, MDM2, MED14, MELTF, MESD, MIF, MINPP1, MMGT1, MOGS, MOV10, MPP2, MROH1, MSN, MTAP, MTHFD1, MTOR, MTPN, MVB12A, MX1, MYBBP1A, MYDGF, MYH10, MYH11, MYH14,
MYH9, MYL12B, MYL6, MYL6B, MYO1B, MYO1C, MYO1E, MYO1F, MYO6, NACA, NACA4P, NADSYN1, NANS, NAP1L1, NAP1L4, NASP, NBR1, NCBP1, NCKAP1, NCOA7, NDUFB10, NEDD4, NEK9, NFKB1, NGLY1,
NHERF1, NIF3L1, NIPSNAP1, NIPSNAP2, NME1, NME2, NME2P1, NOC3L, NOM1, NONO, NOP2, NPEPPS, NPM1, NSDHL, NSMAF, NTPCR, NUCLEOLIN, NUDC, NUDT1, NUDT21, NUMA1, NUP210, NUP214, NUP88, NXF1,
OAT, OLA1, OPA1, OS9, OSBP, OTUB1, OXSR1, P4HA1, P4HB, PA2G4, PABPC1, PABPC4, PABPN1, PACS1, PAICS, PAIP2, PARP1, PCBD1, PCBP1, PCBP2, PCK2, PCMT1, PCNA, PDCD6, PDIA2,
PDIA4, PDIA6, PDXK, PEBP1, PFKFB2, PFKL, PFKM, PFKP, PFN1, PFN2, PGAM1, PGAM2, PGD, PGK1, PGM2, PGRMC1, PHB1, PHB2, PHGDH, PIP, PIP4K2C, PKLR, PKM, PKP1, PLA2G4A,
PLAA, PLCB3, PLCD3, PLEC, PLEK2, PLIN3, PLOD1, PLOD3, PLRG1, PLS1, PLS3, PLSCR1, PLXNA1, POF1B, POLR2A, POLR2E, PPA1, PPIA, PPIB, PPIF, PPP1CC, PPP2CA, PPP2R1A, PPP2R2B, PPP2R2D,
PPP3CB, PRDX1, PRDX2, PRDX3, PRDX4, PRDX5, PRDX6, PRKAR2A, PRKCA, PRKCI, PRKCSH, PRKD1, PRKDC, PRMT1, PRMT5, PRPF19, PRPF38B, PRPF39, PRPF6, PRPF8, PRPH, PRPS2, PRRC2C, PRXL2A, PSMA5,
PSMA6, PSMA7, PSMB1, PSMB2, PSMB5, PSMC1, PSMC3, PSMC6, PSMD2, PSMD6, PSPC1, PTBP1, PTER, PTPN1, PUF60, PURA, PUS1, PWP1, PXN, PYGB, PYGL, QPCT, RAB10, RAB11A, RAB11B,
RAB11FIP5, RAB14, RAB15, RAB1A, RAB2A, RAB2B, RAB33B, RAB39A, RAB5B, RAB5C, RAB5IF, RAB7A, RAC1, RAC2, RACK1, RAE1, RAN, RANBP2, RANBP6, RAP2C, RBBP4, RBBP6, RBM14, RBM28, RBM34,
RBM39, RBM4B, RBMX, RBMXL2, RCBTB1, RCC2, RCN1, RCN2, RDX, RFC1, RFC2, RFC4, RHOC, RICTOR, RNF5, RO60, RPL10, RPL10A, RPL10L, RPL11, RPL12, RPL13, RPL13A, RPL14, RPL15,
RPL18, RPL19, RPL21, RPL22, RPL23, RPL23A, RPL24, RPL27, RPL28, RPL3, RPL30, RPL31, RPL34, RPL35A, RPL36, RPL4, RPL5, RPL6, RPL7, RPL7A, RPL8, RPLP0, RPLP1, RPLP2, RPN1,
RPN2, RPS10, RPS11, RPS13, RPS14, RPS15A, RPS16, RPS17, RPS18, RPS19, RPS2, RPS20, RPS23, RPS24, RPS25, RPS3, RPS4X, RPS5, RPS6, RPS7, RPS8, RPS9, RPTN, RPTOR, RRP1,
RSL1D1, RSU1, RTCB, RTN4, RTRAF, RUVBL1, RUVBL2, S100A10, S100A11, S100A16, S100A2, S100A8, S100A9, SAMHD1, SARS1, SCP2, SDF2, SDF2L1, SDHA, SDHB, SEC22B, SEC23A, SEC23B, SEC24A, SEC24B,
SEC24C, SEC61A1, SEH1L, SEL1L, SEPTIN2, SEPTIN7, SEPTIN9, SERBP1, SERPINB1, SERPINB13, SERPINB2, SERPINB3, SERPINB4, SERPINB6, SERPINH1, SET, SF3B1, SF3B3, SF3B4, SFN, SFPQ, SFXN1, SGTA, SHMT2, SIN3A,
SLC12A3, SLC25A12, SLC25A13, SLC25A3, SLC25A5, SLC2A1, SLC3A2, SMARCA4, SMARCB1, SMARCC1, SMARCC2, SMC1A, SMG1, SMS, SNRNP200, SNRNP27, SNRNP70, SNRPA, SNRPB, SNRPC, SNRPD1, SNRPD2, SNRPD3, SNRPE, SNRPF,
SNRPG, SNX2, SPTAN1, SPTBN1, SQOR, SQSTM1, SRP14, SRP68, SRP72, SRRT, SRSF1, SRSF10, SRSF11, SRSF2, SRSF3, SRSF4, SRSF5, SRSF6, SRSF7, SSB, SSBP1, SSR4, ST13P4, STARD10, STAT1,
STAT3, STBD1, STIM1, STIP1, STOML2, STRAP, STRBP, STRN3, SUMO2, SUMO4, SUN1, SUPT16H, SUZ12, SYNCRIP, SYNE1, TACSTD2, TAF15, TAGLN2, TALDO1, TAP1, TAP2, TAPBP, TARDBP, TBC1D2B, TCP1,
TENM3, TEX10, TF, TFG, TFRC, TGM1, TGM3, THOC6, TIA1, TIAL1, TIMM44, TIMM50, TIMM9, TKFC, TKT, TLN1, TMC1, TMED10, TMEM160, TMEM38B, TMPO, TMX1, TNPO1, TNPO2, TNRC6B,
TOMM40, TOP1, TP53I3, TPI1, TPM1, TPM3, TPM4, TPT1, TRA2A, TRAP1, TRBC1, TRBV12-3, TRIM21, TRIM25, TRIM28, TRIM45, TSLIG3A, TSR2, TTBK2, TTC39B, TUBA1A, TUBA1B, TUBA1C, TUBA3C, TUBA4A,
TUBB, TUBB1, TUBB2A, TUBB3, TUBB4B, TUFM, TUT4, TXN, TXNDC5, U2AF1, U2AF2, U2SURP, UBA1, UBA5, UBA52, UBC, UBD, UBE2L3, UBE2O, UBQLN1, UBXN1, UGDH, UGGT1, UNC45A, UNC80,
UQCRC1, UQCRC2, VAC14, VAPA, VCL, VCP, VDAC1, VDAC2, VDAC3, VIM, VPS35, VPS45, VSIG8, VSNL1, VTN, WBP2, WDR1, WDR11, WDR45B, WDR5, WDR62, WDR77, XPO1, XPO5, XPO7,
XPOT, XRCC5, XRCC6, XRN2, YAE1, YBX1, YBX3, YTHDC2, YWHAB, YWHAE, YWHAG, YWHAZ, ZNF638, ZNFX1, ZW10

Gene list: PDIA3
protein disulfide isomerase family A, member 3. This gene encodes a protein of the endoplasmic reticulum that interacts with lectin chaperones calreticulin and calnexin to modulate folding of newly synthesized glycoproteins. The protein was once thought to be a phospholipase; however, it has been demonstrated that the protein actually has protein disulfide isomerase activity. It is thought that complexes of lectins and this protein mediate protein folding by promoting formation of disulfide bonds in their glycoprotein substrates. [provided by RefSeq, Jul 2008] (NCBI Entrez Gene Database, 2923)
Link: http://www.ncbi.nlm.nih.gov/gene/2923
